Organism: Homo sapiens
Source: Probes & Drugs

Targets (8):
- CYP1A2 (cytochrome P450 family 1 subfamily A member 2): biochemical pActivity 4.5
- CYP2D6 (cytochrome P450 family 2 subfamily D member 6 (gene/pseudogene)): biochemical pActivity 6.1
- DRD2 (dopamine receptor D2): biochemical pActivity 5.95
- FFP: biochemical pActivity 4.5
- IMPA1 (inositol monophosphatase 1): biochemical pActivity 4.55
- SIGMAR1 (sigma receptor chaperone 1): biochemical pActivity 8.69
- TP53 (tumor protein p53): biochemical pActivity 4.6
- TSHR (thyroid stimulating hormone receptor): biochemical pActivity 4.8

Compound: BD-1008
